# ADORA1/2A -> Exocytosis

Organism: Homo sapiens
Source: Enrichr library Elsevier Pathway Collection
Set type: genes taking part in a curated pathway
Resource: http://www.transgene.ru/disease-pathways/

Genes (15):
STX4, SNAPIN, ATP2B1, ADORA1, CACNA1B, SYT7, STX6, SYT1, STX12, VAMP2, RIMS1, SNAP25, HSPA8, SYT3, ADORA2A
